CADM2-AS2
Homo sapiens, Enrichr library lncHUB lncRNA Co-Expression

Set type: genes whose expression correlates most with the named gene across public RNA-seq samples
Resource: https://amp.pharm.mssm.edu/lnchub/

Genes (100):
ADAMTS9, ALMS1, ANKRD61, ASB18, C20orf144, CCDC144NL, CCN4, CLDN20, CNTN3, COL25A1, CSMD3, DCAF12L2, DCHS2, ELOA2, ELOA3BP, ELOA3DP, ELOA3P, FAM9C, FAT3, FAT4, FSTL5, H1-4, H2AC14, H2AC15, H2AC21,
H2AC7, H2BC11, H2BC13, H2BC14, H2BC17, H2BC18, H2BC4, H2BC7, H3C1, H3C4, H4C1, H4C2, H4C3, H4C5, HOMER1, IGSF10, IL17RD, KCTD19, KERA, KIAA1328, MARCOL, MKRN3, MKX, MMP16, MPDZ,
MTRNR2L1, MTRNR2L8, MTX3, ODAD2, OR10C1, OR10D3, OR56A1, OR8B12, OR8B4, OR8B8, OR8D2, OR8U3, PCDH18, PIAS2, PIGL, RAD54L2, SACS, SNTG1, ST7, TAS2R19, TAS2R20, TAS2R30, TAS2R31, TAS2R43, TAS2R46,
TAS2R50, TCF4, TEX47, TSHZ2, TUBGCP6, USP17L13, USP17L18, USP17L19, USP17L22, USP17L23, USP17L25, USP17L26, USP17L27, USP17L28, USP17L5, USP17L7, USP22, WDR73, WIF1, ZBED4, ZFHX4, ZNF286A, ZNF462, ZNF624, ZSCAN23
